microRNA set: GO0034097 response to cytokine stimulus
Species: Rattus norvegicus
Database: miEAA, miRWalk GO mature

microRNAs (13):
rno-miR-30c-5p rno-miR-29a-3p rno-miR-30e-5p rno-miR-1-3p rno-miR-30d-5p rno-miR-499-5p rno-miR-29c-3p rno-miR-16-5p rno-miR-15b-5p rno-miR-29b-3p rno-miR-30a-5p rno-miR-30b-5p rno-miR-290
